trapping
Homo sapiens, Harmonizome dataset GeneRIF Biological Term Annotations

Set type: biological term
Association: gene-biological term associations from literature-supported statements describing functions of genes
Measurement: association by literature curation

Genes (26):
- ABCB1 (ATP binding cassette subfamily B member 1)
- ACHE (acetylcholinesterase (Yt blood group))
- ACSL1 (acyl-CoA synthetase long chain family member 1)
- AQP2 (aquaporin 2)
- ARRB2 (arrestin beta 2)
- CD36 (CD36 molecule (CD36 blood group))
- CD44 (CD44 molecule (IN blood group))
- CLPP (caseinolytic mitochondrial matrix peptidase proteolytic subunit)
- CLPX (caseinolytic mitochondrial matrix peptidase chaperone subunit X)
- CXCR2 (C-X-C motif chemokine receptor 2)
- DDIT3 (DNA damage inducible transcript 3)
- ERBB2 (erb-b2 receptor tyrosine kinase 2)
- FLT1 (fms related receptor tyrosine kinase 1)
- IFI16 (interferon gamma inducible protein 16)
- KCNA3 (potassium voltage-gated channel subfamily A member 3)
- NHERF1 (NHERF family PDZ scaffold protein 1)
- PAQR3 (progestin and adipoQ receptor family member 3)
- PDCD4 (programmed cell death 4)
- PTPN6 (protein tyrosine phosphatase non-receptor type 6)
- SLC27A4 (solute carrier family 27 member 4)
- SMAD2 (SMAD family member 2)
- TGFB2 (transforming growth factor beta 2)
- UNG (uracil DNA glycosylase)
- VAV1 (vav guanine nucleotide exchange factor 1)
- VEGFA (vascular endothelial growth factor A)
- VWF (von Willebrand factor)
